GO term: geranylgeranyl diphosphate catabolic process
Species: Rattus norvegicus
Database: Gene Ontology annotations
Description: The chemical reactions and pathways resulting in the breakdown of geranylgeranyl diphosphate.
Identifier: GO:1902247
Synonyms: geranylgeranyl diphosphate breakdown; geranylgeranyl diphosphate catabolism; geranylgeranyl diphosphate degradation
Parent terms: is a phospholipid catabolic process; is a terpenoid catabolic process; is a geranylgeranyl diphosphate metabolic process
Aspect: biological process
Evidence codes: ISO sequence orthology; ISS sequence or structural similarity

Genes annotated directly (1):
- Plpp6 (phospholipid phosphatase 6): involved in, ISS; ISO
